Gene set: methadone
Species: Homo sapiens
Database: Harmonizome dataset GeneRIF Biological Term Annotations
Description: A ketone that is heptan-3-one substituted by a dimethylamino group at position 6 and two phenyl groups at position 4. (Chemical Entities of Biological Interest Ontology, CHEBI_6807)
Set type: biological term
Association: gene-biological term associations from literature-supported statements describing functions of genes
Measurement: association by literature curation

Genes (20):
ABCB1, ALDH5A1, ARRB2, BDNF, CYP1A2, CYP2B6, CYP2C19, CYP2C9, CYP2D6, CYP3A4, FLNA, GRM6, KCNH2, MYOCD, NGF, NR1I2, OPRM1, ORM1, UGT2B4, UGT2B7
